Gene list: Megakaryocytes in Heart
Species: Homo sapiens
Database: Enrichr library Descartes Cell Types and Tissue 2021
Set type: marker genes of a cell type
Resource: https://descartes.brotmanbaty.org/bbi/human-gene-expression-during-development/

Genes (116):
- SYTL4 (synaptotagmin like 4)
- GP5 (glycoprotein V platelet)
- H2BC11 (H2B clustered histone 11)
- NFE2 (nuclear factor, erythroid 2)
- ITGA2B (integrin subunit alpha 2b)
- TPSB2 (tryptase beta 2)
- H2AC6 (H2A clustered histone 6)
- SAXO6 (stabilizer of axonemal microtubules 6)
- MED12L (mediator complex subunit 12L)
- VWA5A (von Willebrand factor A domain containing 5A)
- GP9 (glycoprotein IX platelet)
- TREML1 (triggering receptor expressed on myeloid cells like 1)
- TSPAN32 (tetraspanin 32)
- LINC00534 (long independently transcribed non-coding RNA 534)
- XK (X-linked Kx blood group antigen, Kell and VPS13A binding protein)
- HGD (homogentisate 1,2-dioxygenase)
- GP1BA (glycoprotein Ib platelet subunit alpha)
- MPL (MPL proto-oncogene, thrombopoietin receptor)
- RSF1-IT1 (RSF1 intronic transcript 1)
- CLEC1B (C-type lectin domain family 1 member B)
- CNST (consortin, connexin sorting protein)
- ITGB3 (integrin subunit beta 3)
- TUBA8 (tubulin alpha 8)
- NRGN (neurogranin)
- ZNF346-IT1 (ZNF346 intronic transcript 1)
- SMIM2-AS1 (SMIM2 antisense RNA 1)
- RAB27B (RAB27B, member RAS oncogene family)
- LCN2 (lipocalin 2)
- RNU6-407P (RNA, U6 small nuclear 407, pseudogene)
- SLC2A3 (solute carrier family 2 member 3)
- STARD6 (StAR related lipid transfer domain containing 6)
- SMIM24 (small integral membrane protein 24)
- BEND2 (BEN domain containing 2)
- NR1I3 (nuclear receptor subfamily 1 group I member 3)
- H2BC5 (H2B clustered histone 5)
- MEGT1
- NT5C3A (5'-nucleotidase, cytosolic IIIA)
- RPS3AP34 (RPS3A pseudogene 34)
- UTS2 (urotensin 2)
- PSTPIP2 (proline-serine-threonine phosphatase interacting protein 2)
- TRIM58 (tripartite motif containing 58)
- GATA1 (GATA binding protein 1)
- NEXN-AS1 (NEXN antisense RNA 1)
- TNFSF4 (TNF superfamily member 4)
- RHAG (Rh associated glycoprotein)
- PLEK (pleckstrin)
- GP6 (glycoprotein VI platelet)
- PTCRA (pre T cell antigen receptor alpha)
- TPSAB1 (tryptase alpha/beta 1)
- TMEM91 (transmembrane protein 91)
- SRC (SRC proto-oncogene, non-receptor tyrosine kinase)
- SERPINE1 (serpin family E member 1)
- CXCR2P1 (C-X-C motif chemokine receptor 2 pseudogene 1)
- RUFY1 (RUN and FYVE domain containing 1)
- EREG (epiregulin)
- INHBA-AS1 (INHBA antisense RNA 1)
- MYO3B (myosin IIIB)
- CISH (cytokine inducible SH2 containing protein)
- PAQR5 (progestin and adipoQ receptor family member 5)
- PADI4 (peptidyl arginine deiminase 4)
- LEFTY1 (left-right determination factor 1)
- LY6G6F (lymphocyte antigen 6 family member G6F)
- MPP1 (MAGUK p55 scaffold protein 1)
- ZNF778 (zinc finger protein 778)
- LSMEM1 (leucine rich single-pass membrane protein 1)
- KCNK17 (potassium two pore domain channel subfamily K member 17)
- TUBB1 (tubulin beta 1 class VI)
- PF4 (platelet factor 4)
- ALOX12 (arachidonate 12-lipoxygenase, 12S type)
- CPA3 (carboxypeptidase A3)
- ABCB11 (ATP binding cassette subfamily B member 11)
- SPATA16 (spermatogenesis associated 16)
- PPBP (pro-platelet basic protein)
- SLC35D3 (solute carrier family 35 member D3)
- AQP10 (aquaporin 10)
- CA2 (carbonic anhydrase 2)
- KIT (KIT proto-oncogene, receptor tyrosine kinase)
- P2RX1 (purinergic receptor P2X 1)
- RGS18 (regulator of G protein signaling 18)
- F2RL3 (F2R like thrombin or trypsin receptor 3)
- LINC00596 (long independently transcribed non-coding RNA 596)
- HEMGN (hemogen)
- ZNF597 (zinc finger protein 597)
- H2AC11 (H2A clustered histone 11)
- TUBA4A (tubulin alpha 4a)
- ABCC3 (ATP binding cassette subfamily C member 3)
- TAL1 (TAL bHLH transcription factor 1, erythroid differentiation factor)
- LCOR (ligand dependent nuclear receptor corepressor)
- THBS1 (thrombospondin 1)
- GFI1B (growth factor independent 1B transcriptional repressor)
- HPSE (heparanase)
- ADCYAP1 (adenylate cyclase activating polypeptide 1)
- TMEM72 (transmembrane protein 72)
- FAT2 (FAT atypical cadherin 2)
- LIPH (lipase H)
- SLC37A1 (solute carrier family 37 member 1)
- HBD (hemoglobin subunit delta)
- CXCL5 (C-X-C motif chemokine ligand 5)
- RHD (Rh blood group D antigen)
- LGALSL (galectin like)
- ACRBP (acrosin binding protein)
- ENPP7P8 (ectonucleotide pyrophosphatase/phosphodiesterase 7 pseudogene 8)
- MPIG6B (megakaryocyte and platelet inhibitory receptor G6b)
- FERMT3 (FERM domain containing kindlin 3)
- ELOVL7 (ELOVL fatty acid elongase 7)
- EGF (epidermal growth factor)
- DCLRE1A (DNA cross-link repair 1A)
- PTH2R (parathyroid hormone 2 receptor)
- ENTHD1 (ENTH domain containing 1)
- PIRAT1 (PU.1 (SPI1) induced regulator of S100A8 and S100A9 alarmin transcription 1)
- H2BC12 (H2B clustered histone 12)
- MFAP3L (microfibril associated protein 3 like)
- AKR1C8 (aldo-keto reductase family 1 member C8)
- CMTM2 (CKLF like MARVEL transmembrane domain containing 2)
- LYL1 (LYL1 basic helix-loop-helix family member)
- MFSD2B (MFSD2 lysolipid transporter B, sphingolipid)
